Gene group: Muscleblind like splicing regulator family (MBNL)
Species: Homo sapiens
Database: HGNC gene groups
Description: As RNA-binding proteins, MBNL family members interact with pre-mRNAs through evolutionarily conserved tandem zinc finger domains and play critical roles in various RNA metabolic processes, including alternative splicing, mRNA stability, trafficking, regulation of subcellular localization, and alternative polyadenylation. Dysregulation of MBNL proteins can lead to severe consequences. Initially, research primarily associated MBNL proteins with myotonic dystrophy. However, subsequent studies have revealed their involvement in a broad spectrum of physiological and pathological processes, such as embryonic tissue differentiation and circulatory disorders. References: PMID:39966885.
Identifier: HGNC group 3725

Members (3):
- MBNL1 (muscleblind like splicing regulator 1)
- MBNL2 (muscleblind like splicing regulator 2)
- MBNL3 (muscleblind like splicing regulator 3)
